Organism: Homo sapiens
Source: Harmonizome dataset Pathway Commons Protein-Protein Interactions
Set type: interacting protein
Association: protein-protein associations from low-throughput or high-throughput protein-protein interaction data
Measurement: association by data aggregation

Genes (28):
UBC, RBBP7, NEDD4L, TMEM160, DYNC1H1, DCAF11, CEP170, ACBD5, TMEM11, DYNC1LI1, NRF1, DDB1, DDA1, ABCD3, MATR3, ANKHD1, NDUFS8, CCDC47, MOGS, HAT1, DYNC1I2, COMT, DPY19L3, GOLPH3, MTCH2,
AGPS, ABCB10, DCAF1

Gene list: DPY19L1
dpy-19-like 1 (C. elegans).  (NCBI Entrez Gene Database, 23333)
Link: http://www.ncbi.nlm.nih.gov/gene/23333
